ethanolamine-phosphate phospho-lyase activity
Drosophila melanogaster, Gene Ontology annotations

Catalysis of the reaction: H2O + phosphoethanolamine = acetaldehyde + NH4 + phosphate.

Identifier: GO:0050459
Parent terms: is a carbon-oxygen lyase activity, acting on phosphates
Aspect: molecular function
Evidence codes: ISS sequence or structural similarity

Genes annotated directly (1):
- CG8745 (uncharacterized protein): enables, ISS
